GO term: internal protein amino acid acetylation
Species: Homo sapiens
Database: Gene Ontology annotations
Description: The addition of an acetyl group to a non-terminal amino acid in a protein.
Identifier: GO:0006475
Parent terms: is a protein acetylation
Child terms with annotated genes: internal peptidyl-lysine acetylation (8)
Aspect: biological process
Evidence codes: IDA direct assay; TAS traceable author statement

Genes annotated directly (2):
- HAT1 (histone acetyltransferase 1): involved in, TAS PMID:9427644
- EP300 (EP300 lysine acetyltransferase): involved in, IDA PMID:18722353

Further genes annotated to more specific terms (7):
- ATAT1 (alpha tubulin acetyltransferase 1)
- KAT2A (lysine acetyltransferase 2A)
- BAG6 (BAG cochaperone 6)
- NAT8 (N-acetyltransferase 8 (putative))
- NAT8B (N-acetyltransferase 8B (putative, gene/pseudogene))
- KAT7 (lysine acetyltransferase 7)
- KAT2B (lysine acetyltransferase 2B)
